neutral lipid metabolic process (GO:0006638)
Mus musculus, miEAA, GO Annotations indirect mature

microRNAs (5):
mmu-miR-21a-3p, mmu-miR-24-3p, mmu-miR-324-3p, mmu-miR-7a-1-3p, mmu-miR-7a-2-3p
